megalencephalic leukoencephalopathy with subcortical cysts
Danio rerio, Alliance of Genome Resources disease annotations

A leukodystorphy characterized by infantile-onset macrocephaly, often with mild neurologic signs at presentation (such as mild motor delay), which worse with time, leading to poor ambulation, falls, ataxia, spasticity, increasing seizures and cognitive decline.

Identifier: DOID:0080315
Synonyms: infantile leukoencephalopathy and megalencephaly; leukoencephalopathy with swelling and a discrepantly mild course; leukoencephalopathy with swelling and cysts; LVM; megalencephalic leukodystrophy megalencephaly-cystic leukodystorphy syndrome; megalencephaly-cystic leukodystrophy
Parent terms: is a leukodystrophy; is a Cysts; is a Hereditary Central Nervous System Demyelinating Diseases
Child terms with annotated genes: megalencephalic leukoencephalopathy with subcortical cysts 1 (1); megalencephalic leukoencephalopathy with subcortical cysts 2B (2); megalencephalic leukoencephalopathy with subcortical cysts 2A (2)
Evidence codes: IEA electronic annotation

Associated genes (5):
- gprc5ba (G protein-coupled receptor, class C, group 5, member Ba): implicated via orthology, IEA based on GPRC5B (Hsa)
- gprc5bb (G protein-coupled receptor, class C, group 5, member Bb): implicated via orthology, IEA based on GPRC5B (Hsa)
- hepacamb (hepatic and glial cell adhesion molecule b): implicated via orthology, IEA based on Hepacam (Mmu)
- aqp4 (aquaporin 4): implicated via orthology, IEA based on AQP4 (Hsa)
- hepacama (hepatic and glial cell adhesion molecule a): implicated via orthology, IEA based on Hepacam (Mmu)

Further genes annotated to more specific terms (1):
mlc1
